Gene list: acetylglucosaminyltransferase activity (GO:0008375)
Species: Danio rerio
Database: FishEnrichr library GO Molecular Function 2018
Set type: genes annotated to a Gene Ontology molecular function

Genes (41):
- b3galnt2 (beta-1,3-N-acetylgalactosaminyltransferase 2)
- b3galt10.1 (beta-1,3-galactosyltransferase 10, tandem duplicate 1)
- b3galt11 (beta-1,3-galactosyltransferase 11)
- b3galt1a (beta-1,3-galactosyltransferase 1a)
- b3galt1b (beta-1,3-galactosyltransferase 1b)
- b3galt2 (beta-1,3-galactosyltransferase 2)
- b3galt4 (beta-1,3-galactosyltransferase 4)
- b3glcta (beta 3-glucosyltransferase a)
- b3glctb (beta 3-glucosyltransferase b)
- b3gnt2a (UDP-GlcNAc:betaGal beta-1,3-N-acetylglucosaminyltransferase 2a)
- b3gnt2b (UDP-GlcNAc:betaGal beta-1,3-N-acetylglucosaminyltransferase 2b)
- b3gnt2l (UDP-GlcNAc:betaGal beta-1,3-N-acetylglucosaminyltransferase 2, like)
- b3gnt3.4 (UDP-GlcNAc:betaGal beta-1,3-N-acetylglucosaminyltransferase 3, tandem duplicate 4)
- b3gnt5a (UDP-GlcNAc:betaGal beta-1,3-N-acetylglucosaminyltransferase 5a)
- b3gnt5b (UDP-GlcNAc:betaGal beta-1,3-N-acetylglucosaminyltransferase 5b)
- b3gnt7 (UDP-GlcNAc:betaGal beta-1,3-N-acetylglucosaminyltransferase 7)
- b3gnt7l (UDP-GlcNAc:betaGal beta-1,3-N-acetylglucosaminyltransferase 7, like)
- b3gnt9 (UDP-GlcNAc:betaGal beta-1,3-N-acetylglucosaminyltransferase 9)
- chs1 (chitin synthase 1)
- ext1a (exostosin glycosyltransferase 1a)
- ext1b (exostosin glycosyltransferase 1b)
- ext1c (exostoses (multiple) 1c)
- extl3 (exostosin like glycosyltransferase 3)
- lfng (LFNG O-fucosylpeptide 3-beta-N-acetylglucosaminyltransferase)
- LOC100333524
- LOC100537407 (beta-1,3-galactosyltransferase 2)
- mfng (MFNG O-fucosylpeptide 3-beta-N-acetylglucosaminyltransferase)
- mgat1a (alpha-1,3-mannosyl-glycoprotein 2-beta-N-acetylglucosaminyltransferase a)
- mgat1b (alpha-1,3-mannosyl-glycoprotein 2-beta-N-acetylglucosaminyltransferase b)
- mgat5 (alpha-1,6-mannosylglycoprotein 6-beta-N-acetylglucosaminyltransferase)
- ogt.1 (O-linked N-acetylglucosamine (GlcNAc) transferase, tandem duplicate 1)
- piga (phosphatidylinositol glycan anchor biosynthesis, class A)
- pigq (phosphatidylinositol glycan anchor biosynthesis, class Q)
- pomgnt1 (protein O-linked mannose N-acetylglucosaminyltransferase 1 (beta 1,2-))
- pomgnt2 (protein O-linked mannose N-acetylglucosaminyltransferase 2 (beta 1,4-))
- rfng (RFNG O-fucosylpeptide 3-beta-N-acetylglucosaminyltransferase)
- si:ch211-219a15
- si:ch211-264e16
- si:ch73-195i19
- si:dkey-160o24
- si:dkey-175m17
